NUAK family SNF1-like kinase 2 (NUAK2)
Therapeutic Target Database, literature-reported target

Gene: NUAK2
Synonyms: SNF1/AMP kinase-related kinase; SNARK; Omphalocele kinase 2; OMPHK2
EC number: EC 2.7.11.1
Function: Stress-activated kinase involved in tolerance to glucose starvation. Induces cell-cell detachment by increasing F-actin conversion to G-actin. Expression is induced by CD95 or TNF-alpha, via NF-kappa-B. Protects cells from CD95-mediated apoptosis and is required for the increased motility and invasiveness of CD95-activated tumor cells. Able to phosphorylate 'Ser-464' of LATS1.

Drugs by highest clinical status
Investigative: WZ4003 (inhibitor)
